Organism: Danio rerio
Source: ZFIN single-gene phenotypes, by affected structure or process
Aspect: zebrafish anatomy

Genes whose perturbation gives this phenotype (4):
- amer1 (APC membrane recruitment protein 1): (spatial pattern) WT + MO2-amer1 ZDB-PUB-190712-5; (increased distribution) WT + MO3-amer1 ZDB-PUB-190712-5; (spatial pattern) WT + MO3-amer1 ZDB-PUB-190712-5; 1 more
- ctnnb2 (catenin, beta 2): (decreased distribution) WT + MO2-ctnnb2 ZDB-PUB-190712-5; (spatial pattern) WT + MO2-ctnnb2 ZDB-PUB-190712-5
- gbx1 (gastrulation brain homeobox 1): (mislocalised posteriorly) WT + MO1-gbx1 ZDB-PUB-090407-14
- hsbp1b (heat shock factor binding protein 1b): (decreased distribution) WT + MO1-hsbp1b ZDB-PUB-140303-9

Phenotype: midbrain hindbrain boundary neural plate
Portion of neural plate that gives rise to the midbrain hindbrain boundary neural keel.
Identifier: ZFA:0007044
Synonyms: midbrain-hindbrain boundary neural plate
Parent terms: is a anatomical entity; is a anatomical line; part of neural plate
